Organism: Homo sapiens
Source: CellMarker 2.0
Tissue: Sinus tissue
Condition: normal

Marker genes (1):
- SDC1 (syndecan 1): reported as CD138; experiment (PMID 32199912)

Cell type: Plasma cell, Sinus tissue
Cell Ontology: CL:0000786
Papers: IL-5Rα marks nasal polyp IgG4- and IgE-expressing cell in aspirin-exacerbated respiratory disease. The Journal of allergy and clinical immunology 2020 (PMID 32199912)
